# turning frequency variant

Organism: Caenorhabditis elegans
Source: WormBase phenotype annotations

Animals exhibit variations in the frequency of execution of the behavior by which the animal alters its trajectory of movement compared to control, excluding shifts from forward to backward movements (this is reversal).

Genes whose perturbation gives this phenotype (207):
- lev-1: (allele) WBPaper00043908
- C01G10.20: (allele) WBPaper00043908
- dop-2: (allele) WBPaper00043908
- gpa-5: (allele) WBPaper00043908
- unc-34: (allele) WBPaper00043908
- nlp-18: (allele) WBPaper00043908
- unc-1: (allele) WBPaper00043908
- npr-3: (allele) WBPaper00043908
- npr-10: (allele) WBPaper00043908
- egl-24: (allele) WBPaper00043908
- lov-1: (allele) WBPaper00043908
- unc-16: (allele) WBPaper00043908
- delm-2: (allele) WBPaper00043908
- delm-1: (allele) WBPaper00043908
- pdl-1: (allele) WBPaper00043908
- unc-89: (allele) WBPaper00043908
- mod-5: (allele) WBPaper00043908
- snf-6: (allele) WBPaper00043908
- K11G12.9: (allele) WBPaper00043908
- tbh-1: (allele) WBPaper00043908
- gpa-11: (allele) WBPaper00043908
- ser-4 (G-protein coupled receptors family 1 profile domain-containing protein): (allele) WBPaper00043908
- egas-3: (allele) WBPaper00043908
- egl-31: (allele) WBPaper00043908
- unc-115 (Actin-binding lim zn-finger protein limatin involved in axon guidance): (allele) WBPaper00043908
- C38D9.2: (allele) WBPaper00043908
- asic-1: (allele) WBPaper00043908
- unc-105: (allele) WBPaper00043908
- snf-5: (allele) WBPaper00043908
- rab-3: (allele) WBPaper00043908
- hcf-1: (allele) WBPaper00043908
- egl-49: (allele) WBPaper00043908
- dop-3: (allele) WBPaper00043908
- 21ur-14233: (allele) WBPaper00043908
- npr-1: (allele) WBPaper00043908
- trp-2: (allele) WBPaper00043908
- acr-21: (allele) WBPaper00043908
- ins-22 (putative insulin-like peptide alpha-type 2): (allele) WBPaper00043908
- ocrl-1: (allele) WBPaper00043908
- gpa-16: (allele) WBPaper00043908
- F53F10.9: (allele) WBPaper00043908
- sma-3: (allele) WBPaper00043908
- unc-69: (allele) WBPaper00043908
- unc-42: (allele) WBPaper00043908
- unc-101: (allele) WBPaper00043908
- W07E11.1: (allele) WBPaper00043908
- unc-37: (allele) WBPaper00043908
- snf-1: (allele) WBPaper00043908
- del-9: (allele) WBPaper00043908
- F54E4.4: (allele) WBPaper00043908
- egl-11: (allele) WBPaper00043908
- unc-60: (allele) WBPaper00043908
- acr-3 (Acetylcholine receptor subunit beta-type acr-3): (allele) WBPaper00043908
- egl-32: (allele) WBPaper00043908
- gly-2: (allele) WBPaper00043908
- unc-2: (allele) WBPaper00043908
- gpa-14: (allele) WBPaper00043908
- acr-11 (AcetylCholine Receptor): (allele) WBPaper00043908
- unc-14: (allele) WBPaper00043908
- gpa-15: (allele) WBPaper00043908
- unc-118: (allele) WBPaper00043908
- ocr-3: (allele) WBPaper00043908
- sup-9: (allele) WBPaper00043908
- unc-55: (allele) WBPaper00043908
- dpy-20: (allele) WBPaper00043908
- dop-4: (allele) WBPaper00043908
- lev-8: (allele) WBPaper00043908
- egl-12: (allele) WBPaper00043908
- trp-1: (allele) WBPaper00043908
- acr-9: (allele) WBPaper00043908
- egl-9: (allele) WBPaper00043908
- egl-6: (allele) WBPaper00043908
- flp-11: (allele) WBPaper00043908
- C27H5.10: (allele) WBPaper00043908
- nlp-8: (allele) WBPaper00043908
- npr-9: (allele) WBPaper00043908
- egl-5: (allele) WBPaper00043908
- flp-20: (allele) WBPaper00043908
- acr-7: (allele) WBPaper00043908
- gpa-13: (allele) WBPaper00043908
- nlp-12: (allele) WBPaper00043908
- nlp-20: (allele) WBPaper00043908
- acr-18: (allele) WBPaper00043908
- unc-3: (allele) WBPaper00043908
- snf-7: (allele) WBPaper00043908
- egl-33: (allele) WBPaper00043908
- egl-30 (Guanine nucleotide-binding protein subunit alpha): (allele) WBPaper00043908
- unc-98 (Zinc finger protein unc-98): (allele) WBPaper00043908
- npr-11: (allele) WBPaper00043908
- ser-2: (allele) WBPaper00043908
- ZK1010.t1: (allele) WBPaper00043908
- egl-2 (Potassium voltage-gated channel protein eag): (allele) WBPaper00043908
- nlp-17: (allele) WBPaper00043908
- acd-2: (allele) WBPaper00043908
- acr-15: (allele) WBPaper00043908
- lon-2: (allele) WBPaper00043908
- ins-28: (allele) WBPaper00043908
- npr-12: (allele) WBPaper00043908
- egl-20: (allele) WBPaper00043908
- snf-8: (allele) WBPaper00043908
- unc-26: (allele) WBPaper00043908
- sem-4: (allele) WBPaper00043908
- scc-2: (allele) WBPaper00043908
- flp-17: (allele) WBPaper00043908
- daf-5: (allele) WBPaper00043908
- C15C8.8: (allele) WBPaper00043908
- del-7: (allele) WBPaper00043908
- egl-1: (allele) WBPaper00043908
- unc-9: (allele) WBPaper00043908
- unc-38: (allele) WBPaper00043908
- egl-21: (allele) WBPaper00043908
- egl-46: (allele) WBPaper00043908
- daf-3 (Smad protein daf-3): (allele) WBPaper00043908
- nca-2: (allele) WBPaper00043908
- unc-108: (allele) WBPaper00043908
- T14B1.1: (allele) WBPaper00043908
- egl-27: (allele) WBPaper00043908
- C25D7.19: (allele) WBPaper00043908
- ocr-4: (allele) WBPaper00043908
- odr-3: (allele) WBPaper00043908
- gpa-7: (allele) WBPaper00043908
- apb-1: (allele) WBPaper00043908
- unc-44: (allele) WBPaper00043908
- dat-1: (allele) WBPaper00043908
- unc-68: (allele) WBPaper00043908
- C02D4.9: (allele) WBPaper00043908
- egl-7: (allele) WBPaper00043908
- gpc-1: (allele) WBPaper00043908
- unc-86: (allele) WBPaper00043908
- npr-13: (allele) WBPaper00043908
- trpa-2 (Ion_trans domain-containing protein): (allele) WBPaper00043908
- acc-4: (allele) WBPaper00043908
- flp-10: (allele) WBPaper00043908
- T10A3.5: (allele) WBPaper00043908
- unc-127: (allele) WBPaper00043908
- snf-4: (allele) WBPaper00043908
- flr-1: (allele) WBPaper00043908
- ets-10: (allele) WBPaper00043908
- gpa-9: (allele) WBPaper00043908
- mod-1: (allele) WBPaper00043908
- acr-10: (allele) WBPaper00043908
- asic-2: (allele) WBPaper00043908
- unc-4: (allele) WBPaper00043908
- unc-77 (Sodium leak channel NALCN): (allele) WBPaper00043908
- egl-19: (allele) WBPaper00043908
- unc-75: (allele) WBPaper00043908
- flp-13: (allele) WBPaper00043908
- gpa-17: (allele) WBPaper00043908
- goa-1: (allele) WBPaper00043908
- bas-1: (allele) WBPaper00043908
- C15C8.6: (allele) WBPaper00043908
- dop-1: (allele) WBPaper00043908
- mec-10: (allele) WBPaper00043908
- unc-7: (allele) WBPaper00043908
- egl-10: (allele) WBPaper00043908
- unc-104: (allele) WBPaper00043908
- cat-4: (allele) WBPaper00043908
- C27H5.9: (allele) WBPaper00043908
- gpa-2: (allele) WBPaper00043908
- egl-14: (allele) WBPaper00043908
- unc-30: (allele) WBPaper00043908
- unc-80: (allele) WBPaper00043908
- unc-32: (allele) WBPaper00043908
- unc-10: (allele) WBPaper00043908
- del-4 (Amiloride-sensitive sodium channel): (allele) WBPaper00043908
- 21ur-13027: (allele) WBPaper00043908
- eat-16: (allele) WBPaper00043908
- unc-18: (allele) WBPaper00043908
- trp-4: (allele) WBPaper00043908
- daf-7: (allele) WBPaper00043908
- T10A3.2: (allele) WBPaper00043908
- egl-47: (allele) WBPaper00043908
- unc-79: (allele) WBPaper00043908
- acr-2 (Acetylcholine receptor subunit beta-type acr-2): (allele) WBPaper00043908
- snf-10: (allele) WBPaper00043908
- del-1: (allele) WBPaper00043908
- ins-35: (allele) WBPaper00043908
- cat-2: (allele) WBPaper00043908
- npr-20: (allele) WBPaper00043908
- unc-103: (allele) WBPaper00043908
- egl-4: (allele) WBPaper00043908
- unc-116: (allele) WBPaper00043908
- flp-33: (allele) WBPaper00043908
- flp-7: (allele) WBPaper00043908
- flp-25: (allele) WBPaper00043908
- ins-25: (allele) WBPaper00043908
- sng-1: (allele) WBPaper00043908
- acr-6: (allele) WBPaper00043908
- acd-5: (allele) WBPaper00043908
- egl-15: (allele) WBPaper00043908
- unc-63: (allele) WBPaper00043908
- sma-2: (allele) WBPaper00043908
- basl-1: (allele) WBPaper00043908
- unc-8: (allele) WBPaper00043908
- flp-12: (allele) WBPaper00043908
- flp-18: (allele) WBPaper00043908
- unc-122: (allele) WBPaper00043908
- flp-1: (allele) WBPaper00043908
- egas-2: (allele) WBPaper00043908
- octr-1: (allele) WBPaper00043908
- flp-19: (allele) WBPaper00043908
- unc-76: (allele) WBPaper00043908
- ser-1 (G-protein coupled receptors family 1 profile domain-containing protein): (allele) WBPaper00043908
- egl-50: (allele) WBPaper00043908
- flp-28: (allele) WBPaper00043908
- unc-40: (allele) WBPaper00043908
- nlp-1: (allele) WBPaper00043908

Further genes annotated to more specific terms (67):
- egl-23 (Potassium channel domain-containing protein)
- lig-4 (DNA ligase IV)
- tom-1 (Lethal giant larvae homologue 2 domain-containing protein;V-SNARE coiled-coil homology domain-containing protein)
- gar-2 (G-protein coupled receptors family 1 profile domain-containing protein;Muscarinic acetylcholine receptor gar-2)
- snf-2 (Transporter)
- tyra-3 (G-protein coupled receptors family 1 profile domain-containing protein)
- flp-6 (QQDSEVEREMM)
- egl-42
- ins-31 (INSulin related)
- gpa-6 (Guanine nucleotide-binding protein alpha-6 subunit)
- vab-7 (Homeobox protein vab-7)
- ins-3 (putative insulin-like peptide beta-type 3)
- trpl-2 (Ion_trans domain-containing protein)
- egl-36 (Potassium voltage-gated channel protein egl-36)
- ZK1290.18 (ncRNA)
- 21ur-7268 (ncRNA)
- egl-40
- unc-29 (Acetylcholine receptor subunit beta-type unc-29)
- npr-8 (G-protein coupled receptors family 1 profile domain-containing protein;putative G-protein coupled receptor npr-8)
- syg-1 (Ig-like domain-containing protein;Synaptogenesis protein syg-1)
- T19A6.1 (PQ-loop repeat-containing protein 1)
- 21ur-2262 (ncRNA)
- egg-5 (Inactive protein-tyrosine phosphatase egg-5)
- osm-9 (Ion transport domain-containing protein)
- ins-18 (INSulin related)
- 21ur-14100 (ncRNA)
- lin-39 (Homeobox protein lin-39)
- egl-8 (1-phosphatidylinositol 4,5-bisphosphate phosphodiesterase;1-phosphatidylinositol 4,5-bisphosphate phosphodiesterase beta egl-8;Phosphoinositide phospholipase C)
- 21ur-4646 (ncRNA)
- ins-15 (INSulin related)
- gon-2 (LSDAT_euk domain-containing protein;Transient receptor potential channel)
- 21ur-8078 (ncRNA)
- M01A10.7 (ncRNA)
- gpa-8 (Guanine nucleotide-binding protein alpha-8 subunit)
- ins-4 (putative insulin-like peptide beta-type 1)
- nlp-3 (Neuropeptide-Like Protein)
- tdc-1 (Tyrosine decarboxylase)
- mir-124 (ncRNA)
- jnk-1 (Stress-activated protein kinase jnk-1)
- egl-17 (uncharacterized protein)
- dnc-1 (Dynactin subunit 1;Dynein associated protein domain-containing protein)
- egl-18 (Putative transcription factor egl-18)
- tph-1 (Biopterin-dependent aromatic amino acid hydroxylase family profile domain-containing protein)
- egl-13 (HMG box domain-containing protein;Transcription factor egl-13)
- flp-3 (TPLGTMRF-amide)
- nlp-15 (Neuropeptide-Like Protein)
- nlp-2 (Neuropeptide-Like Protein)
- 21ur-5158 (ncRNA)
- gpa-3 (Guanine nucleotide-binding protein alpha-3 subunit)
- pmk-1 (Mitogen-activated protein kinase pmk-1)
- T01B6.1 (uncharacterized protein)
- C29E6.8 (ncRNA)
- ins-2 (putative insulin-like peptide beta-type 2)
- egl-28
- egl-44 (TEA domain-containing protein;Transcription enhancer factor-like protein egl-44)
- ser-5 (G-protein coupled receptors family 1 profile domain-containing protein)
- ins-16 (INSulin related)
- flp-9 (KPSFVRF-amide 2)
- 21ur-4260 (ncRNA)
- unc-31 (Calcium-dependent secretion activator)
- syg-2 (Nephrin;Synaptogenesis protein syg-2)
- F55A8.7
- npr-2 (G-protein coupled receptors family 1 profile domain-containing protein)
- egl-37
- nlp-14 (Neuropeptide-Like Protein)
- trpa-1 (Ion transport domain-containing protein;Transient receptor potential cation channel subfamily A member 1 homolog)
- pkc-1 (Protein kinase C;Protein kinase C-like 1B)

Identifier: WBPhenotype:0002312
Parent terms: is a turning variant
Child terms with annotated genes: turning frequency increased (23); turning frequency reduced (50)
